Transcription factor: PHF8 (PHD finger protein 8) (part 2 of 4)
Species: Homo sapiens
Database: TFLink, small- and large-scale evidence

Targets, continued:
EGLN1, EGLN2, EGLN3, EGR1, EGR2, EGR3, EGR4, EHBP1, EHBP1L1, EHD1, EHD2, EHD3, EHD4, EHHADH, EHMT1, EHMT2, EI24, EID1, EID2B, EID3, EIF1, EIF1AD, EIF1AX, EIF1AY, EIF1B,
EIF2A, EIF2AK1, EIF2AK2, EIF2AK3, EIF2AK4, EIF2B1, EIF2B2, EIF2B3, EIF2B4, EIF2B5, EIF2D, EIF2S1, EIF2S2, EIF2S3, EIF3A, EIF3B, EIF3D, EIF3E, EIF3F, EIF3G, EIF3H, EIF3I, EIF3J, EIF3K, EIF3L,
EIF3M, EIF4A1, EIF4A2, EIF4A3, EIF4B, EIF4E, EIF4E2, EIF4E3, EIF4EBP1, EIF4EBP2, EIF4EBP3, EIF4ENIF1, EIF4G1, EIF4G2, EIF4G3, EIF4H, EIF5, EIF5A, EIF5A2, EIF5B, EIF6, EIPR1, ELAC1, ELAC2, ELANE,
ELAPOR1, ELAPOR2, ELAVL1, ELAVL2, ELAVL3, ELF1, ELF2, ELF3, ELF4, ELFN2, ELK1, ELK3, ELK4, ELL, ELL2, ELL3, ELMO1, ELMO2, ELMO3, ELMOD1, ELMOD2, ELMOD3, ELOA, ELOB, ELOC,
ELOF1, ELOVL1, ELOVL2, ELOVL3, ELOVL4, ELOVL5, ELOVL6, ELOVL7, ELP1, ELP2, ELP3, ELP4, ELP5, ELP6, EMB, EMC1, EMC10, EMC2, EMC3, EMC4, EMC6, EMC7, EMC8, EMC9, EMD,
EME1, EME2, EMG1, EMID1, EMILIN2, EML1, EML2, EML3, EML4, EML5, EML6, EMP1, EMP2, EMP3, EMSY, EMX2, ENAH, ENC1, ENDOD1, ENDOG, ENDOV, ENG, ENGASE, ENHO, ENKD1,
ENKUR, ENO1, ENO2, ENO3, ENO4, ENOPH1, ENOSF1, ENOX1, ENOX2, ENPP1, ENPP3, ENPP5, ENSA, ENTPD2, ENTPD3, ENTPD4, ENTPD5, ENTPD6, ENTPD7, ENTPD8, ENTR1, ENTREP2, ENTREP3, ENY2, EOGT,
EOLA1, EOLA2, EOMES, EP300, EP400, EP400P1, EPAS1, EPB41, EPB41L1, EPB41L2, EPB41L3, EPB41L4A, EPB41L4B, EPB41L5, EPC1, EPC2, EPCAM, EPDR1, EPG5, EPHA1, EPHA10, EPHA2, EPHA3, EPHA4, EPHA6,
EPHA7, EPHB1, EPHB2, EPHB3, EPHB4, EPHB6, EPHX1, EPHX2, EPHX3, EPHX4, EPM2A, EPM2AIP1, EPN1, EPN2, EPN3, EPOR, EPPK1, EPRS1, EPS15, EPS15L1, EPS8, EPS8L1, EPS8L2, EPSTI1, ERAL1,
ERAP1, ERAP2, ERBB2, ERBB3, ERBIN, ERC1, ERC2, ERCC1, ERCC2, ERCC3, ERCC4, ERCC5, ERCC6, ERCC6L, ERCC6L2, ERCC8, EREG, ERF, ERFE, ERG, ERG28, ERGIC1, ERGIC2, ERGIC3, ERH,
ERI1, ERI2, ERI3, ERICH1, ERICH6, ERICH6B, ERLEC1, ERLIN1, ERLIN2, ERMAP, ERMARD, ERMN, ERMP1, ERN1, ERN2, ERO1A, ERO1B, ERP29, ERP44, ERRFI1, ERV3-1, ERVK3-1, ERVMER34-1, ESAM, ESCO1,
ESCO2, ESD, ESF1, ESPL1, ESPN, ESPNL, ESR2, ESRP1, ESRP2, ESRRA, ESRRG, ESS2, ESYT1, ESYT2, ESYT3, ETAA1, ETF1, ETFA, ETFB, ETFBKMT, ETFDH, ETFRF1, ETHE1, ETNK1, ETNK2,
ETNPPL, ETS1, ETS2, ETV1, ETV2, ETV3, ETV4, ETV5, ETV6, EVA1B, EVA1C, EVC, EVC2, EVI5, EVI5L, EVL, EVPL, EVPLL, EWSR1, EXD1, EXD2, EXD3, EXO1, EXO5, EXOC1,
EXOC2, EXOC3, EXOC3L1, EXOC3L2, EXOC3L4, EXOC4, EXOC5, EXOC6, EXOC6B, EXOC7, EXOC8, EXOG, EXOSC1, EXOSC10, EXOSC2, EXOSC3, EXOSC4, EXOSC5, EXOSC6, EXOSC7, EXOSC8, EXOSC9, EXPH5, EXT1, EXT2,
EXTL1, EXTL2, EXTL3, EYA1, EYA2, EYA3, EYA4, EZH1, EZH2, EZR, F11R, F12, F13A1, F2R, F2RL1, F2RL3, F3, F7, F8, FA2H, FAABTP, FAAH, FAAP100, FAAP20, FAAP24,
FABP3, FABP5, FADD, FADS1, FADS2, FADS3, FADS6, FAF1, FAF2, FAH, FAHD1, FAHD2A, FAHD2B, FAIM, FAM107B, FAM110A, FAM110B, FAM110C, FAM111A, FAM111B, FAM114A1, FAM114A2, FAM117A, FAM117B, FAM120A,
FAM120A2P, FAM120AOS, FAM120B, FAM120C, FAM124A, FAM124B, FAM131A, FAM131B, FAM131C, FAM133A, FAM133B, FAM135A, FAM13A, FAM13B, FAM13C, FAM149A, FAM149B1, FAM151B, FAM156A, FAM161A, FAM161B, FAM162A, FAM168A, FAM168B, FAM169A,
FAM171A1, FAM171A2, FAM171B, FAM174A, FAM174B, FAM174C, FAM177A1, FAM178B, FAM181B, FAM182B, FAM184A, FAM185A, FAM186A, FAM187A, FAM193A, FAM193B, FAM199X, FAM204A, FAM20A, FAM20B, FAM20C, FAM216A, FAM217A, FAM217B, FAM218A,
FAM219A, FAM219B, FAM220A, FAM221A, FAM221B, FAM222A, FAM222B, FAM227A, FAM227B, FAM228B, FAM229A, FAM229B, FAM234A, FAM234B, FAM237A, FAM237B, FAM241B, FAM24B, FAM32A, FAM3A, FAM3C, FAM43A, FAM43B, FAM47E, FAM50A,
FAM50B, FAM53A, FAM53B, FAM53C, FAM76A, FAM76B, FAM78A, FAM78B, FAM81A, FAM81B, FAM86B1, FAM86B2, FAM86C1P, FAM89A, FAM89B, FAM8A1, FAM90A1, FAM91A1, FAN1, FANCA, FANCB, FANCC, FANCD2, FANCE, FANCG,
FANCI, FANCL, FANCM, FANK1, FAR1, FAR2, FARP1, FARP2, FARS2, FARSA, FARSB, FAS, FASN, FASTK, FASTKD1, FASTKD2, FASTKD3, FASTKD4, FASTKD5, FAT1, FAT4, FAU, FAXC, FAXDC2, FBF1,
FBH1, FBL, FBLIM1, FBLL1, FBLN1, FBLN2, FBLN7, FBN1, FBN2, FBN3, FBRS, FBRSL1, FBXL12, FBXL13, FBXL14, FBXL15, FBXL16, FBXL17, FBXL18, FBXL19, FBXL2, FBXL20, FBXL3, FBXL4, FBXL5,
FBXL6, FBXL7, FBXL8, FBXL9P, FBXO10, FBXO11, FBXO15, FBXO16, FBXO17, FBXO2, FBXO21, FBXO22, FBXO24, FBXO25, FBXO27, FBXO28, FBXO3, FBXO30, FBXO31, FBXO32, FBXO33, FBXO34, FBXO36, FBXO38, FBXO39,
FBXO4, FBXO41, FBXO42, FBXO43, FBXO44, FBXO45, FBXO46, FBXO47, FBXO48, FBXO5, FBXO6, FBXO7, FBXO8, FBXO9, FBXW11, FBXW2, FBXW4, FBXW5, FBXW7, FBXW8, FBXW9, FCF1, FCGR2A, FCGRT, FCHO1,
FCHO2, FCHSD1, FCHSD2, FCMR, FCSK, FDFT1, FDPS, FDX1, FDX2, FDXACB1, FDXR, FECH, FEM1B, FEM1C, FEN1, FER, FER1L5, FERMT1, FERMT2, FERMT3, FERRY3, FES, FEZ1, FEZ2, FEZF1,
FFAR4, FGD1, FGD2, FGD4, FGD6, FGF11, FGF12, FGF13, FGF2, FGF22, FGF4, FGF5, FGF9, FGFBP3, FGFR1, FGFR1OP2, FGFR2, FGFR3, FGFR4, FGFRL1, FGG, FGGY, FGL1, FGR, FH,
FHAD1, FHDC1, FHIP1A, FHIP1B, FHIP2A, FHIP2B, FHIT, FHL1, FHL2, FHL3, FHOD1, FHOD3, FIBCD1, FIBP, FICD, FIG4, FIGN, FIGNL1, FIGNL2, FILIP1L, FIP1L1, FIRRM, FIS1, FITM2, FIZ1,
FJX1, FKBP10, FKBP11, FKBP14, FKBP15, FKBP1A, FKBP1B, FKBP2, FKBP3, FKBP4, FKBP5, FKBP7, FKBP8, FKBP9, FKBPL, FKRP, FKTN, FLAD1, FLCN, FLII, FLNA, FLNC, FLOT1, FLOT2, FLRT3,
FLT1, FLT3, FLT3LG, FLT4, FLVCR1, FLVCR2, FLYWCH1, FLYWCH2, FMC1, FMN1, FMNL1, FMNL2, FMNL3, FMO5, FMR1, FMR1NB, FN1, FN3K, FN3KRP, FNBP1, FNBP1L, FNBP4, FNDC10, FNDC11, FNDC3A,
FNDC3B, FNDC4, FNIP1, FNIP2, FNTA, FNTB, FOCAD, FOLR3, FOS, FOSB, FOSL1, FOSL2, FOXA1, FOXA3, FOXC1, FOXD1, FOXD3, FOXF2, FOXH1, FOXI2, FOXI3, FOXJ1, FOXJ2, FOXJ3, FOXK1,
FOXK2, FOXL1, FOXL2, FOXL2NB, FOXM1, FOXN2, FOXN3, FOXN4, FOXO1, FOXO3, FOXO4, FOXO6, FOXP1, FOXP2, FOXP4, FOXQ1, FOXRED1, FOXRED2, FPGS, FPGT, FPR1, FPR2, FRA10AC1, FRAS1, FRAT1,
FRAT2, FREM2, FRG1, FRMD4A, FRMD4B, FRMD5, FRMD6, FRMD8, FRMPD1, FRRS1, FRRS1L, FRS2, FRS3, FRY, FRYL, FRZB, FSAF1, FSBP, FSCN1, FSD1, FSD1L, FSIP1, FSIP2, FST, FSTL1,
FSTL3, FSTL5, FTCDNL1, FTH1, FTL, FTO, FTSJ1, FTSJ3, FUBP1, FUBP3, FUCA1, FUCA2, FUNDC1, FUNDC2, FUOM, FURIN, FUS, FUT1, FUT4, FUT8, FUT9, FUZ, FXN, FXR1, FXR2,
FXYD2, FXYD5, FXYD6, FYB2, FYCO1, FYN, FYRD1, FYTTD1, FZD1, FZD2, FZD3, FZD4, FZD5, FZD6, FZD7, FZD8, FZD9, FZR1, G0S2, G2E3, G3BP1, G3BP2, G6PC3, G6PD, GAA,
GAB1, GAB2, GAB3, GABARAP, GABARAPL1, GABARAPL2, GABBR1, GABPA, GABPB1, GABPB2, GABRA2, GABRA5, GABRB3, GABRE, GABRG3, GABRQ, GAD1, GADD45A, GADD45B, GADD45G, GADD45GIP1, GAK, GAL, GAL3ST1, GAL3ST3,
GAL3ST4, GALC, GALE, GALK1, GALK2, GALM, GALNS, GALNT1, GALNT10, GALNT11, GALNT12, GALNT13, GALNT14, GALNT16, GALNT17, GALNT18, GALNT2, GALNT3, GALNT4, GALNT5, GALNT6, GALNT7, GALT, GAMT, GAN,
GANAB, GANC, GAPDH, GAPVD1, GAR1, GAREM1, GAREM2, GARIN5A, GARNL3, GARRE1, GARS1, GART, GAS1, GAS2, GAS2L1, GAS2L3, GAS6, GAS7, GASK1A, GATA1, GATA2, GATA3, GATA4, GATA5, GATAD2A,
GATAD2B, GATB, GATC, GATD1, GATD3, GATD3B, GATM, GBA1, GBA2, GBF1, GBGT1, GBX1, GBX2, GCA, GCAT, GCC1, GCC2, GCDH, GCFC2, GCH1, GCHFR, GCK, GCKR, GCLC, GCLM,
GCN1, GCNT1, GCNT2, GCSAML, GCSH, GDA, GDAP1, GDAP2, GDE1, GDF1, GDF11, GDF15, GDF5, GDF5-AS1, GDF6, GDF9, GDI1, GDI2, GDPD1, GDPD2, GDPD3, GDPD5, GDPGP1, GEM, GEMIN2,
GEMIN4, GEMIN5, GEMIN6, GEMIN7, GEMIN8, GEN1, GET1, GET3, GET4, GFER, GFI1, GFI1B, GFM1, GFM2, GFOD1, GFOD2, GFPT1, GFPT2, GFRA1, GFRA2, GFUS, GFY, GGA1, GGA2, GGA3,
GGACT, GGCT, GGCX, GGH, GGN, GGNBP2, GGPS1, GGT1, GGT7, GHDC, GHITM, GHRHR, GHRL, GID4, GID8, GIGYF2, GIN1, GINM1, GINS1, GINS2, GINS3, GINS4, GIPC1, GIPC2, GIPC3,
GIPR, GIT1, GIT2, GJA4, GJB3, GJB7, GJC1, GJC3, GJD2, GK, GK5, GKAP1, GLA, GLB1, GLB1L, GLB1L2, GLB1L3, GLCCI1, GLCE, GLDC, GLE1, GLG1, GLI1, GLI2, GLI3,
GLI4, GLIPR1, GLIPR1L2, GLIPR2, GLIS1, GLIS2, GLMN, GLMP, GLO1, GLOD4, GLRA3, GLRB, GLRX, GLRX2, GLRX3, GLRX5, GLS, GLT8D1, GLT8D2, GLTP, GLUD1, GLUD2, GLUL, GLYATL1, GLYATL2,
GLYCTK, GLYR1, GM2A, GMCL1, GMDS, GMEB1, GMEB2, GMFB, GMFG, GMIP, GMNC, GMNN, GMPPA, GMPPB, GMPR, GMPR2, GMPS, GNA11, GNA12, GNA13, GNAI1, GNAI2, GNAI3, GNAL, GNAO1,
GNAQ, GNAS, GNAT2, GNAZ, GNB1, GNB1L, GNB2, GNB4, GNB5, GNE, GNG10, GNG11, GNG12, GNG3, GNG4, GNG5, GNGT1, GNL1, GNL2, GNL3, GNL3L, GNMT, GNPAT, GNPDA1, GNPDA2,
GNPNAT1, GNPTAB, GNPTG, GNS, GOLGA1, GOLGA2, GOLGA3, GOLGA4, GOLGA5, GOLGA7, GOLGA8A, GOLGA8B, GOLGB1, GOLIM4, GOLM1, GOLM2, GOLPH3, GOLPH3L, GOLT1A, GOLT1B, GON4L, GON7, GOPC, GORAB, GORASP1,
GORASP2, GOSR1, GOSR2, GOT1, GOT2, GP6, GPAA1, GPALPP1, GPAM, GPANK1, GPAT3, GPAT4, GPATCH1, GPATCH11, GPATCH2, GPATCH2L, GPATCH3, GPATCH4, GPATCH8, GPBP1, GPBP1L1, GPC1, GPC2, GPC3, GPC4,
GPCPD1, GPD1, GPD1L, GPD2, GPER1, GPHA2, GPHN, GPHRA, GPHRB, GPI, GPLD1, GPM6B, GPN1, GPN2, GPN3, GPR107, GPR108, GPR132, GPR137, GPR137B, GPR137C, GPR139, GPR143, GPR146, GPR153,
GPR155, GPR156, GPR157, GPR158, GPR160, GPR161, GPR162, GPR173, GPR176, GPR180, GPR19, GPR20, GPR21, GPR26, GPR27, GPR3, GPR35, GPR37, GPR39, GPR63, GPR68, GPR75, GPR83, GPR85, GPRASP1,
GPRASP2, GPRASP3, GPRC5A, GPRC5B, GPRC5C, GPRIN1, GPRIN2, GPS1, GPS2, GPSM1, GPSM2, GPSM3, GPT2, GPX1, GPX3, GPX4, GPX7, GPX8, GRAMD1A, GRAMD1B, GRAMD1C, GRAMD2A, GRAMD2B, GRAMD4, GRAP2,
GRB10, GRB14, GRB2, GRB7, GREB1L, GRHL1, GRHL2, GRHL3, GRHPR, GRIA4, GRID1, GRID2IP, GRIK1, GRIK3, GRIK4, GRIK5, GRIN1, GRIN2B, GRIN3B, GRINA, GRIP1, GRIPAP1, GRK1, GRK2, GRK3,
GRK4, GRK5, GRK6, GRM2, GRM3, GRM4, GRM7, GRM8, GRN, GRPEL1, GRPEL2, GRSF1, GRTP1, GRWD1, GSAP, GSC2, GSDMA, GSDMD, GSDME, GSE1, GSK3A, GSK3B, GSKIP, GSN, GSPT1,
GSPT2, GSR, GSS, GSTA4, GSTCD, GSTK1, GSTM1, GSTM2, GSTM3, GSTM4, GSTO1, GSTO2, GSTP1, GSTZ1, GTF2A1, GTF2A2, GTF2B, GTF2E1, GTF2E2, GTF2F1, GTF2F2, GTF2H1, GTF2H2C, GTF2H3, GTF2H4,
GTF2H5, GTF2I, GTF2IRD1, GTF2IRD2, GTF2IRD2B, GTF3A, GTF3C1, GTF3C2, GTF3C3, GTF3C4, GTF3C5, GTF3C6, GTPBP1, GTPBP10, GTPBP2, GTPBP3, GTPBP4, GTPBP6, GTPBP8, GTSE1, GTSF1, GUCD1, GUCY1A2, GUCY1B1, GUF1,
GUK1, GULP1, GUSB, GVQW3, GXYLT1, GXYLT2, GYG1, GYG2, GYPC, GYS1, GZF1, GZMM, H1-0, H1-1, H1-10, H1-2, H1-3, H1-4, H1-5, H2AC11, H2AC12, H2AC18, H2AC20, H2AC21, H2AC25,
H2AC4, H2AC6, H2AC7, H2AJ, H2AX, H2AZ1, H2AZ2, H2BC11, H2BC12, H2BC13, H2BC14, H2BC15, H2BC17, H2BC18, H2BC21, H2BC26, H2BC4, H2BC5, H2BC9, H3-3A, H3C1, H3C15, H4C1, H6PD, HAAO,
HABP4, HACD1, HACD2, HACD3, HACD4, HACE1, HACL1, HACL2, HADH, HADHA, HADHB, HAGH, HAGHL, HAL, HAP1, HAPLN1, HAPLN2, HAPLN3, HAPSTR1, HARBI1, HARS1, HARS2, HAS1, HAS3, HASPIN,
HAT1, HAUS1, HAUS2, HAUS3, HAUS4, HAUS5, HAUS6, HAUS7, HAUS8, HAVCR2, HAX1, HBD, HBE1, HBEGF, HBG1, HBG2, HBM, HBP1, HBQ1, HBS1L, HCCS, HCFC1, HCFC1R1, HCFC2, HCK,
HCLS1, HCN1, HCN2, HCN3, HDAC1, HDAC10, HDAC11, HDAC2, HDAC3, HDAC4, HDAC5, HDAC6, HDAC7, HDAC8, HDAC9, HDDC2, HDDC3, HDGF, HDGFL2, HDGFL3, HDHD2, HDHD3, HDHD5, HDIP1, HDLBP,
HEATR1, HEATR3, HEATR5A, HEATR5B, HEATR6, HEBP1, HEBP2, HECA, HECTD1, HECTD2, HECTD3, HECTD4, HECW1, HECW2, HEG1, HELB, HELLS, HELQ, HELZ, HELZ2, HEMK1, HEMK2, HENMT1, HEPH, HERC1,
HERC3, HERC4, HERC5, HERPUD1, HERPUD2, HES1, HES2, HES3, HES4, HES5, HES6, HES7, HESX1, HEXA, HEXB, HEXD, HEXIM1, HEXIM2, HEY1, HEY2, HEYL, HFE, HFM1, HGD, HGH1,
HGS, HGSNAT, HHAT, HHEX, HHIPL1, HIBADH, HIBCH, HIC2, HID1, HIF1A, HIF1AN, HIF3A, HIGD1A, HIGD2A, HIGD2B, HIKESHI, HILPDA, HINFP, HINT1, HINT2, HINT3, HIP1, HIP1R, HIPK1, HIPK2,
HIPK3, HIRA, HIRIP3, HIVEP1, HIVEP2, HIVEP3, HJURP, HJV, HK1, HK2, HLA-A, HLA-B, HLA-C, HLA-DMA, HLA-DOA, HLA-F, HLA-G, HLCS, HLF, HLTF, HLX, HM13, HMBOX1, HMBS, HMCES,
HMCN1, HMCN2, HMG20A, HMG20B, HMGA1, HMGA2, HMGB1, HMGB2, HMGB3, HMGCL, HMGCLL1, HMGCR, HMGCS1, HMGN1, HMGN2, HMGN3, HMGN4, HMGN5, HMGXB3, HMGXB4, HMMR, HMOX1, HMOX2, HMSD, HMX3,
HNF4G, HNMT, HNRNPA0, HNRNPA1, HNRNPA2B1, HNRNPA3, HNRNPAB, HNRNPC, HNRNPD, HNRNPDL, HNRNPF, HNRNPH1, HNRNPH2, HNRNPH3, HNRNPK, HNRNPL, HNRNPLL, HNRNPM, HNRNPR, HNRNPU, HNRNPUL1, HNRNPUL2, HNRNPUL2-BSCL2, HOATZ, HOMER1,
HOMER2, HOMER3, HOMEZ, HOOK1, HOOK2, HOOK3, HORMAD2, HOXA1, HOXA10, HOXA11, HOXA13, HOXA4, HOXA7, HOXA9, HOXB2, HOXB3, HOXB4, HOXB6, HOXB7, HOXB9, HOXC6, HOXC9, HOXD13, HOXD3, HOXD8,
HOXD9, HP1BP3, HPCA, HPCAL1, HPDL, HPF1, HPN, HPRT1, HPS1, HPS3, HPS4, HPS5, HPS6, HPSE, HR, HRAS, HRC, HRH1, HRK, HROB, HS1BP3, HS2ST1, HS3ST3A1, HS3ST3B1, HS3ST4,
HS3ST5, HS6ST1, HS6ST3, HSBP1, HSBP1L1, HSCB, HSD11B1L, HSD11B2, HSD17B1, HSD17B10, HSD17B11, HSD17B12, HSD17B14, HSD17B4, HSD17B6, HSD17B7, HSD17B8, HSD3B7, HSDL1, HSDL2, HSF1, HSF2, HSF2BP, HSF4, HSH2D,
HSP90AA1, HSP90AB1, HSP90B1, HSPA12A, HSPA12B, HSPA13, HSPA14, HSPA1A, HSPA1B, HSPA1L, HSPA2, HSPA4, HSPA4L, HSPA5, HSPA6, HSPA8, HSPA9, HSPB1, HSPB6, HSPB9, HSPBAP1, HSPBP1, HSPD1, HSPE1, HSPE1-MOB4,
HSPG2, HSPH1, HTATIP2, HTATSF1, HTD2, HTR1B, HTR2C, HTR5A, HTR6, HTR7, HTRA1, HTRA2, HTRA3, HTT, HUS1, HUWE1, HVCN1, HYAL1, HYAL2, HYAL3, HYCC1, HYCC2, HYDIN, HYI, HYKK,
HYLS1, HYOU1, HYPK, IAH1, IARS1, IARS2, IBA57, IBTK, ICA1, ICA1L, ICAM1, ICAM2, ICAM3, ICAM4, ICAM5, ICE1, ICE2, ICMT, ID1, ID2, ID3, ID4, IDE, IDH1, IDH2,
IDH3A, IDH3B, IDH3G, IDI1, IDNK, IDO1, IDS, IDUA, IER2, IER3, IER3IP1, IER5, IER5L, IFFO1, IFFO2, IFI27, IFI27L1, IFI27L2, IFI30, IFI35, IFI6, IFIH1, IFIT1, IFIT3, IFIT5,
IFITM1, IFITM10, IFITM2, IFITM3, IFNAR1, IFNAR2, IFNGR1, IFNGR2, IFNLR1, IFRD1, IFRD2, IFT122, IFT140, IFT172, IFT20, IFT22, IFT25, IFT27, IFT38, IFT43, IFT46, IFT52, IFT54, IFT56, IFT57,
IFT70A, IFT70B, IFT74, IFT80, IFT81, IFT88, IFTAP, IGBP1, IGDCC3, IGDCC4, IGF1R, IGF2BP1, IGF2BP2, IGF2BP3, IGF2R, IGFBP1, IGFBP2, IGFBP3, IGFBP4, IGFBP6, IGFBP7, IGFL4, IGFLR1, IGHD, IGHMBP2,
IGLJ5, IGLL5, IGLV1-40, IGSF1, IGSF11, IGSF21, IGSF22, IGSF3, IGSF8, IGSF9, IGSF9B, IK, IKBIP, IKBKB, IKBKE, IKBKG, IKZF1, IKZF2, IKZF4, IKZF5, IL10RA, IL10RB, IL11, IL11RA, IL12A,
IL12B, IL12RB1, IL12RB2, IL13RA1, IL15, IL15RA, IL17B, IL17D, IL17RA, IL17RB, IL17RC, IL17RD, IL17RE, IL18, IL18R1, IL1B, IL1R1, IL1RAP, IL20RA, IL23A, IL23R, IL25, IL2RG, IL34, IL40,
IL4I1, IL4R, IL5, IL5RA, IL6, IL6R, IL6ST, ILDR1, ILDR2, ILF2, ILF3, ILK, ILKAP, ILRUN, IMMP1L, IMMP2L, IMMT, IMP3, IMP4, IMPA1, IMPA2, IMPACT, IMPDH1, IMPDH2, INA,
INAFM1, INAFM2, INAVA, INCA1, INCENP, INF2, ING1, ING2, ING3, ING4, ING5, INHA, INHBA, INHBE, INIP, INKA1, INKA2, INO80, INO80B, INO80B-WBP1, INO80C, INO80D, INO80E, INPP1, INPP4A,
INPP5A, INPP5B, INPP5D, INPP5E, INPP5F, INPP5J, INPP5K, INPPL1, INSIG1, INSIG2, INSM2, INSR, INSRR, INSYN1, INTS1, INTS10, INTS11, INTS12, INTS13, INTS14, INTS15, INTS2, INTS3, INTS4, INTS5,
INTS6, INTS6L, INTS7, INTS8, INTS9, INTU, INVS, IP6K1, IP6K2, IPMK, IPO11, IPO13, IPO4, IPO5, IPO7, IPO8, IPO9, IPPK, IQANK1, IQCB1, IQCC, IQCE, IQCH, IQCK, IQCN,
IQGAP1, IQGAP2, IQGAP3, IQSEC1, IQSEC2, IQSEC3, IQUB, IRAG2, IRAK1, IRAK1BP1, IRAK3, IRAK4, IREB2, IRF1, IRF2, IRF2BP1, IRF2BP2, IRF2BPL, IRF3, IRF5, IRF6, IRF7, IRF8, IRF9, IRGQ,
IRS1, IRS2, IRS4, IRX2, IRX2-DT, IRX3, IRX5, ISCA1, ISCA2, ISCU, ISG15, ISG20, ISG20L2, ISL1, ISL2, ISLR2, ISM2, ISOC1, ISOC2, IST1, ISY1, ISYNA1, ITCH, ITFG1, ITFG2,
ITGA11, ITGA2, ITGA2B, ITGA3, ITGA4, ITGA5, ITGA6, ITGA7, ITGA9, ITGAE, ITGAL, ITGAV, ITGAX, ITGB1, ITGB1BP1, ITGB2, ITGB3BP, ITGB4, ITGB5, ITGB7, ITGB8, ITGBL1, ITIH5, ITK, ITM2A,
ITM2B, ITM2C, ITPA, ITPK1, ITPKA, ITPKC, ITPR1, ITPR2, ITPR3, ITPRID2, ITPRIP, ITPRIPL1, ITPRIPL2, ITSN1, ITSN2, IVD, IVNS1ABP, IWS1, IZUMO1, IZUMO2, IZUMO4, JADE1, JADE2, JADE3, JAG1,
JAG2, JAGN1, JAK1, JAK2, JAK3, JAKMIP1, JAKMIP2, JAM3, JARID2, JCAD, JDP2, JKAMP, JMJD1C, JMJD4, JMJD6, JMJD7, JMJD8, JMY, JOSD1, JOSD2, JPH1, JPT1, JPT2, JRK, JRKL,
JSRP1, JTB, JUN, JUNB, JUND, JUP, KANK1, KANK2, KANK3, KANK4, KANSL1, KANSL1L, KANSL2, KANSL3, KANTR, KARS1, KAT14, KAT2A, KAT2B, KAT5, KAT6A, KAT6B, KAT7, KAT8, KATNA1,
KATNAL1, KATNAL2, KATNB1, KATNBL1, KATNIP, KAZALD1, KAZN, KBTBD11, KBTBD12, KBTBD2, KBTBD3, KBTBD4, KBTBD6, KBTBD7, KBTBD8, KCMF1, KCNA3, KCNA4, KCNA5, KCNA7, KCNAB2, KCNB1, KCNB2, KCNC1, KCNC3,
KCNC4, KCND2, KCND3, KCNE3, KCNE5, KCNG1, KCNG3, KCNH1, KCNH2, KCNH3, KCNH4, KCNH5, KCNH6, KCNH7, KCNH8, KCNIP2, KCNIP3, KCNIP4, KCNJ10, KCNJ11, KCNJ2, KCNJ3, KCNJ4, KCNJ5-AS1, KCNK1,
KCNK10, KCNK13, KCNK2, KCNK3, KCNK5, KCNK6, KCNMA1, KCNMB4, KCNN1, KCNN2, KCNN3, KCNN4, KCNQ1, KCNQ2, KCNQ4, KCNS1, KCNS2, KCNS3, KCNT2, KCP, KCTD1, KCTD10, KCTD11, KCTD12, KCTD13,
KCTD14, KCTD15, KCTD16, KCTD17, KCTD18, KCTD19, KCTD2, KCTD20, KCTD21, KCTD3, KCTD5, KCTD6, KCTD7, KCTD8, KCTD9, KDELR1, KDELR2, KDELR3, KDF1, KDM1A, KDM1B, KDM2A, KDM2B, KDM3A, KDM4A,
KDM4B, KDM4C, KDM4D, KDM5A, KDM5B, KDM5C, KDM5D, KDM6A, KDM6B, KDM7A, KDM8, KDR, KDSR, KEAP1, KEL, KGD4, KHDC1, KHDC4, KHDRBS1, KHDRBS3, KHK, KHNYN, KHSRP, KIAA0040, KIAA0232,
KIAA0319, KIAA0319L, KIAA0513, KIAA0586, KIAA0753, KIAA0825, KIAA0930, KIAA1143, KIAA1191, KIAA1217, KIAA1328, KIAA1549, KIAA1549L, KIAA1586, KIAA1614, KIAA1671, KIAA1958, KIAA2013, KICS2, KIDINS220, KIF11, KIF12, KIF13A, KIF13B, KIF14,
KIF15, KIF16B, KIF17, KIF18A, KIF18B, KIF19, KIF1A, KIF1B, KIF1C, KIF20A, KIF20B, KIF21A, KIF21B, KIF22, KIF23, KIF26A, KIF26B, KIF27, KIF2A, KIF2C, KIF3A, KIF3B, KIF3C, KIF4A, KIF5A,
KIF5B, KIF5C, KIF6, KIF7, KIF9, KIFAP3, KIFBP, KIFC1, KIFC2, KIFC3, KIN, KIRREL1, KIRREL2, KIRREL3, KISS1R, KIT, KITLG, KIZ, KLC1, KLC2, KLC3, KLC4, KLF1, KLF10, KLF11,
KLF13, KLF14, KLF15, KLF16, KLF2, KLF3, KLF4, KLF5, KLF6, KLF7, KLHDC1, KLHDC10, KLHDC2, KLHDC3, KLHDC4, KLHDC8B, KLHDC9, KLHL11, KLHL12, KLHL13, KLHL17, KLHL18, KLHL2, KLHL20, KLHL21,
KLHL22, KLHL23, KLHL24, KLHL25, KLHL26, KLHL27, KLHL28, KLHL29, KLHL3, KLHL32, KLHL35, KLHL36, KLHL42, KLHL5, KLHL7, KLHL8, KLHL9, KLK1, KLK10, KLK13, KLK2, KLK4, KLK8, KLLN, KLRG1,
KLRG2, KMO, KMT2A, KMT2B, KMT2C, KMT2D, KMT2E, KMT5A, KMT5B, KMT5C, KNDC1, KNL1, KNOP1, KNSTRN, KNTC1, KPNA1, KPNA2, KPNA3, KPNA4, KPNA5, KPNA6, KPNB1, KPTN, KRABD1, KRABD2,
KRABD3, KRABD4, KRABD5, KRAS, KRCC1, KREMEN1, KREMEN2, KRI1, KRIT1, KRR1, KRT10, KRT10-AS1, KRT15, KRT18, KRT19, KRT27, KRT7, KRT8, KRTAP20-1, KRTCAP2, KRTCAP3, KRTDAP, KSR1, KSR2, KTI12,
KTN1, KXD1, KYAT1, KYAT3, L1CAM, L1TD1, L2HGDH, L3HYPDH, L3MBTL1, L3MBTL2, L3MBTL3, L3MBTL4, LACC1, LACTB, LACTB2, LAD1, LAGE3, LAMA1, LAMA2, LAMA4, LAMA5, LAMB1, LAMB2, LAMB3, LAMC1,
LAMC2, LAMC3, LAMP1, LAMP2, LAMP3, LAMTOR1, LAMTOR2, LAMTOR3, LAMTOR4, LAMTOR5, LANCL1, LANCL2, LAP3, LAPTM4A, LAPTM4B, LAPTM5, LARGE1, LARGE2, LARP1, LARP1B, LARP4, LARP4B, LARP6, LARP7, LARS1,
LARS2, LAS1L, LASP1, LATS1, LATS2, LAYN, LBH, LBHD1, LBR, LBX2, LCA5, LCA5L, LCK, LCLAT1, LCMT1, LCMT2, LCN2, LCOR, LCORL, LCP1, LCP2, LCTL, LDAF1, LDAH, LDB1,
LDB2, LDHA, LDHB, LDHC, LDLR, LDLRAD3, LDLRAD4, LDLRAP1, LDOC1, LEF1, LEKR1, LEMD1, LEMD2, LEMD3, LENG1, LENG8, LEO1, LEPR, LEPROT, LEPROTL1, LETM1, LETM2, LETMD1, LFNG, LGALS1,
LGALS12, LGALS3, LGALS3BP, LGALS8, LGALSL, LGMN, LGR4, LGR6, LHB, LHCGR, LHFPL1, LHFPL2, LHFPL3, LHFPL4, LHPP, LHX2, LHX3, LHX4, LHX5, LHX6, LIAS, LIAT1, LIFR, LIG1, LIG3,
LIG4, LILRA1, LILRA2, LIMA1, LIMCH1, LIMD1, LIMD2, LIMK1, LIMK2, LIMS1, LIN28A, LIN28B, LIN37, LIN52, LIN54, LIN7B, LIN7C, LIN9, LINC02693, LINGO1, LINS1, LIPA, LIPC, LIPE, LIPG,
LIPH, LIPT1, LIPT2, LITAF, LIX1L, LLGL1, LLGL2, LLPH, LMAN1, LMAN2, LMAN2L, LMBR1, LMBR1L, LMBRD1, LMBRD2, LMCD1, LMF1, LMF2, LMLN, LMNA, LMNB1, LMNB2, LMNTD2, LMO2, LMO4,
LMO7, LMOD1, LMTK1, LMTK2, LMTK3, LNP1, LNPEP, LNPK, LNX2, LOC102724159, LOC102724560, LOC102724594, LOC441493, LOC645967, LOC730098, LONP1, LONP2, LONRF1, LONRF3, LOX, LOXHD1, LOXL1, LOXL2, LOXL3, LOXL4,
LPAR1, LPAR2, LPAR3, LPAR5, LPCAT1, LPCAT2, LPCAT3, LPCAT4, LPGAT1, LPIN1, LPIN2, LPIN3, LPL, LPP, LPXN, LRAT, LRATD1, LRATD2, LRBA, LRCH1, LRCH3, LRCH4, LRCOL1, LRFN2, LRFN3,
LRFN4, LRFN5, LRG1, LRIF1, LRIG1, LRIG2, LRIG3, LRP1, LRP10, LRP11, LRP12, LRP2BP, LRP3, LRP5, LRP5L, LRP6, LRP8, LRPAP1, LRPPRC, LRR1, LRRC1, LRRC10B, LRRC14, LRRC20, LRRC23,
LRRC25, LRRC27, LRRC28, LRRC3, LRRC32, LRRC34, LRRC36, LRRC37A3, LRRC37B, LRRC38, LRRC3B, LRRC4, LRRC40, LRRC41, LRRC42, LRRC43, LRRC45, LRRC46, LRRC47, LRRC49, LRRC4C, LRRC56, LRRC57, LRRC58, LRRC59,
LRRC61, LRRC63, LRRC74B, LRRC75A, LRRC75B, LRRC8A, LRRC8B, LRRC8C, LRRC8D, LRRC8E, LRRC9, LRRCC1, LRRD1, LRRFIP1, LRRFIP2, LRRIQ3, LRRK1, LRRK2, LRRN1, LRRN2, LRRN4, LRSAM1, LRTM2, LRTOMT, LRWD1,
LSG1, LSM1, LSM10, LSM12, LSM14A, LSM14B, LSM2, LSM3, LSM4, LSM5, LSM6, LSM7, LSM8, LSP1, LSR, LSS, LTA4H, LTAP1, LTBP1, LTBP2, LTBP3, LTBP4, LTBR, LTK, LTN1,
LTO1, LTV1, LUC7L, LUC7L2, LUC7L3, LURAP1, LUZP1, LUZP2, LXN, LY6E, LY6K, LY75, LY96, LYAR, LYL1, LYN, LYNX1, LYPD1, LYPD3, LYPD5, LYPD6, LYPD6B, LYPLA1, LYPLA2, LYPLAL1,
LYRM1, LYRM2, LYRM4, LYRM7, LYRM9, LYSET, LYSMD1, LYSMD2, LYSMD3, LYSMD4, LYST, LYZ, LZIC, LZTFL1, LZTR1, LZTS1, LZTS2, LZTS3, M1AP, M6PR, MAB21L3, MACC1, MACF1, MACIR, MACO1,
MACROD1, MACROD2, MACROH2A1, MACROH2A2, MAD1L1, MAD2L1, MAD2L1BP, MAD2L2, MADCAM1, MADD, MAEA, MAEL, MAF, MAF1, MAFA, MAFB, MAFF, MAFG, MAFK, MAG, MAGEA1, MAGEA11, MAGEA3, MAGEA8, MAGEB1,
MAGEB16, MAGEB2, MAGEC1, MAGEC2, MAGED1, MAGED2, MAGEE1, MAGEF1, MAGEH1, MAGEL2, MAGI1, MAGI2, MAGI3, MAGIX, MAGOH, MAGOHB, MAGT1, MAIP1, MAJIN, MAK, MAK16, MAL2, MALSU1, MALT1, MAMDC4,
MAML1, MAML2, MAML3, MAMLD1, MAMSTR, MAN1A1, MAN1A2, MAN1B1, MAN1C1, MAN2A1, MAN2A2, MAN2B1, MAN2B2, MAN2C1, MANBA, MANBAL, MANEA, MANEAL, MANF, MANSC1, MAOA, MAOB, MAP1A, MAP1B, MAP1LC3A,
MAP1LC3B, MAP1LC3B2, MAP1S, MAP2, MAP2K1, MAP2K2, MAP2K3, MAP2K4, MAP2K5, MAP2K6, MAP2K7, MAP3K1, MAP3K10, MAP3K11, MAP3K12, MAP3K13, MAP3K14, MAP3K15, MAP3K2, MAP3K20, MAP3K21, MAP3K3, MAP3K4, MAP3K5, MAP3K6,
MAP3K7, MAP3K8, MAP3K9, MAP4, MAP4K1, MAP4K2, MAP4K3, MAP4K4, MAP4K5, MAP6D1, MAP7, MAP7D1, MAP7D3, MAP9, MAPDA, MAPK1, MAPK10, MAPK11, MAPK12, MAPK13, MAPK14, MAPK15, MAPK1IP1L, MAPK3, MAPK4,
MAPK6, MAPK7, MAPK8, MAPK8IP1, MAPK8IP2, MAPK8IP3, MAPK9, MAPKAP1, MAPKAPK2, MAPKAPK3, MAPKAPK5, MAPKBP1, MAPRE1, MAPRE2, MAPRE3, MAPT, MARCHF1, MARCHF10, MARCHF2, MARCHF3, MARCHF4, MARCHF5, MARCHF6, MARCHF7, MARCHF8,
MARCHF9, MARCKS, MARCKSL1, MARF1, MARK1, MARK2, MARK3, MARK4, MARS1, MARS2, MARVELD1, MARVELD2, MARVELD3, MASP2, MAST1, MAST2, MAST3, MAST4, MASTL, MAT2A, MAT2B, MATCAP1, MATCAP2, MATK, MATN2,
MATN3, MATR3, MAU2, MAVS, MAX, MAZ, MB21D2, MBD1, MBD2, MBD3, MBD3L1, MBD4, MBD5, MBD6, MBIP, MBLAC1, MBLAC2, MBNL1, MBNL2, MBNL3, MBOAT1, MBOAT2, MBOAT7, MBP, MBTD1,
MBTPS1, MBTPS2, MC1R, MCAM, MCAT, MCCC1, MCCC2, MCEE, MCF2L, MCF2L2, MCFD2, MCIDAS, MCL1, MCM10, MCM2, MCM3, MCM3AP, MCM4, MCM5, MCM6, MCM7, MCM8, MCM9, MCMBP, MCMDC2,
MCOLN1, MCOLN2, MCOLN3, MCPH1, MCRIP1, MCRIP2, MCRS1, MCTP2, MCTS1, MCU, MCUB, MCUR1, MDC1, MDFI, MDFIC, MDGA1, MDGA2, MDH1, MDH1B, MDH2, MDK, MDM2, MDM4, MDN1, MDP1,
ME1, ME2, ME3, MEA1, MEAF6, MEAK7, MECOM, MECP2, MECR, MED1, MED10, MED11, MED12, MED12L, MED13, MED13L, MED14, MED15, MED16, MED17, MED18, MED19, MED20, MED21, MED22,
MED23, MED24, MED25, MED26, MED27, MED28, MED29, MED30, MED31, MED4, MED6, MED7, MED8, MED9, MEF2A, MEF2B, MEF2C, MEF2D, MEGF10, MEGF11, MEGF6, MEGF8, MEGF9, MEI1, MEIG1,
MEIOB, MEIOC, MEIS1, MEIS2, MEIS3, MELK, MELTF, MEMO1, MEN1, MEPCE, MERTK, MESD, MESP1, MESP2, MEST, MET, METAP1, METAP1D, METAP2, METRN, METRNL, METTL1, METTL13, METTL14, METTL15,
METTL16, METTL17, METTL18, METTL21A, METTL22, METTL23, METTL24, METTL25, METTL25B, METTL26, METTL27, METTL2A, METTL2B, METTL3, METTL4, METTL5, METTL6, METTL8, METTL9, MEX3A, MEX3B, MEX3C, MEX3D, MFAP1, MFAP2,
MFAP3, MFAP3L, MFAP4, MFF, MFGE8, MFHAS1, MFN1, MFN2, MFNG, MFSD1, MFSD11, MFSD12, MFSD2A, MFSD2B, MFSD6, MFSD8, MGA, MGAT1, MGAT2, MGAT3, MGAT4A, MGAT4B, MGAT5, MGAT5B, MGLL,
MGME1, MGMT, MGRN1, MGST1, MGST2, MGST3, MIA2, MIA3, MIB1, MIB2, MICAL1, MICAL2, MICAL3, MICALL1, MICALL2, MICB, MICOS10, MICOS10-NBL1, MICOS13, MICU1, MICU2, MICU3, MID1, MID1IP1, MIDEAS,
MIDN, MIEF1, MIEF2, MIEN1, MIER1, MIER2, MIER3, MIF, MIF4GD, MIGA1, MIGA2, MIIP, MILR1, MIMS1, MIMS2, MINDY1, MINDY2, MINDY3, MINDY4, MINK1, MINPP1, MIOS, MIP, MIPEP, MIPOL1,
MIR9-1HG, MIS12, MIS18A, MIS18BP1, MISFA, MISO1, MISP3, MITD1, MITF, MIX23, MIXL1, MKI67, MKKS, MKLN1, MKNK1, MKNK2, MKRN1, MKRN2, MKRN3, MKS1, MKX, MLEC, MLF1, MLF2, MLH1,
MLH3, MLKL, MLLT1, MLLT10, MLLT3, MLLT6, MLNR, MLST8, MLX, MLXIP, MLXIPL, MLYCD, MMAB, MMACHC, MMADHC, MMD, MME, MMGT1, MMP11, MMP14, MMP15, MMP16, MMP17, MMP19, MMP2,
MMP23B, MMP24, MMP24OS, MMP25, MMRN2, MMS19, MMS22L, MMUT, MNAT1, MND1, MNMIP1, MNS1, MNT, MNX1, MOAP1, MOB1A, MOB1B, MOB3A, MOB3B, MOB3C, MOB4, MOCOS, MOCS1, MOCS2, MOCS3,
MOGAT1, MOGS, MOK, MON1A, MON1B, MON2, MORC2, MORC3, MORC4, MORF4L1, MORF4L2, MORN1, MORN2, MORN4, MORN5, MOSMO, MOSPD1, MOSPD2, MOSPD3, MOV10, MOXD1, MPC1, MPC2, MPDU1, MPDZ,
MPG, MPHOSPH10, MPHOSPH6, MPHOSPH8, MPHOSPH9, MPI, MPIG6B, MPLKIP, MPND, MPP1, MPP2, MPP3, MPPE1, MPPED2, MPRIP, MPST, MPV17, MPV17L, MPV17L2, MPZ, MPZL1, MPZL2, MPZL3, MR1, MRAP2,
MRAS, MRC2, MRE11, MRFAP1, MRFAP1L1, MRGBP, MRGPRF, MRI1, MRM1, MRM2, MRM3, MRNIP, MROH1, MROH5, MROH6, MROH8, MRPL1, MRPL10, MRPL11, MRPL12, MRPL13, MRPL14, MRPL15, MRPL16, MRPL17,
MRPL18, MRPL19, MRPL2, MRPL20, MRPL21, MRPL22, MRPL24, MRPL27, MRPL28, MRPL3, MRPL30, MRPL32, MRPL33, MRPL34, MRPL35, MRPL36, MRPL37, MRPL38, MRPL39, MRPL4, MRPL40, MRPL42, MRPL43, MRPL44, MRPL45,
MRPL46, MRPL47, MRPL48, MRPL49, MRPL50, MRPL51, MRPL52, MRPL53, MRPL54, MRPL55, MRPL57, MRPL58, MRPL9, MRPS10, MRPS11, MRPS12, MRPS14, MRPS15, MRPS16, MRPS17, MRPS18A, MRPS18B, MRPS18C, MRPS2, MRPS21,
MRPS22, MRPS23, MRPS24, MRPS25, MRPS26, MRPS27, MRPS28, MRPS30, MRPS31, MRPS33, MRPS34, MRPS35, MRPS5, MRPS6, MRPS7, MRPS9, MRRF, MRS2, MRTFA, MRTFB, MRTO4, MS4A13, MS4A6E, MSANTD2, MSANTD3,
MSANTD4, MSC, MSH2, MSH3, MSH5, MSH6, MSI1, MSI2, MSL1, MSL2, MSL3, MSMO1, MSMP, MSN, MSRA, MSRB1, MSRB2, MSRB3, MST1, MST1R, MSTO1, MSX1, MSX2, MT-CO1, MT-ND1
